Set: Age-Related Hearing Impairment 1
Species: Homo sapiens
Database: Enrichr library PhenGenI Association 2021
Set type: genes mapped to variants associated with a trait
Resource: https://www.ncbi.nlm.nih.gov/gap/phegeni

Genes (189):
ACAN, ACTBL2, ACVR1B, ADAMTSL3, ADARB2-AS1, ADGRA3, AKIRIN2, APOOP5, ARGFXP1, ASB3, AUTS2, C8orf48, CA2, CAAP1, CABP1, CASTOR1, CCBE1, CCDC122, CCNG1, CD96, CDA, CDH18, CHCHD3P2, CICP17, CLNS1AP1,
CLSTN2, CNTNAP2, COX7C, CPA5, CPN1, CSMD1, DAOA-AS1, DENND2A, DGLUCY, DHRS7, DLG2, DNAJA1P4, DOCK2, DYNC1I1, EBF1, EEF1A1P14, EGLN3, EIF4ENIF1, FAM43B, FER, FIG4, FMN1, FOXN1, GALNT17, GARIN3P1,
GLI2, GNA14, GNAT3, GPR6, GRIA1, HCG9, HEG1, HMGN2P13, HMGN2P30, HNRNPA3P1, HSPD1P15, HTR1A, HTR1E, HYKK, ISCA1P1, ISG20, KCNIP1, KCNIP4-IT1, KCNT2, KRT18P33, LINC00290, LINC00351, LINC00619, LINC00700, LINC00701,
LINC00886, LINC01085, LINC01101, LINC01501, LRFN2, LRP12, LRRC7, LSM1P1, M1AP, MAGI1, MAGOH3P, MAPKAPK5P1, MARK2P11, MCHR2, MDGA1, MED13L, MIR4254, MIR4431, MIR4439, MIR4778, MKRN1, MRPL57P6, MTND2P31, MTND5P3, MTND5P30,
NBPF22P, NCALD, NDUFA5P9, NDUFV2, NLGN1, NR4A2, NSD1, NYAP2, OOSP1, OOSP2, OSM, OSTN, P2RY1, PARD6G, PARD6G-AS1, PARVA, PBX3, PCNX4, PFKP, PGAM1P1, PIWIL1, PLXNA4, POM121L12, PRDM13, PRKG1,
PRR14L, PSMA6, PTPN14, RBFOX1, REXO1L8P, RN7SL7P, RNA5SP173, RNA5SP213, RNA5SP326, RNF180, RPL10P10, RPL11P5, RPL18P7, RPL21P61, RPL23P9, RPL31P42, RPL31P48, RPL32P16, RPL36P19, RPL7P45, RPL7P47, RPLP0P3, RPS12P11, RPS20P30, RPS27P27,
RPS4XP19, SAMD12, SAMD9, SASH1, SEPTIN14, SFI1, SGCZ, SIL1, SNCAIP-AS3, SNX30, SPACA1, SPMIP4, SPOCD1, SPTSSA, ST13P2, STX18-AS1, SUMF1, SV2B, SYCP2L, TCP1P1, TFPI, THADA, TMEM200A, TRC-ACA1-1, TRIOBP,
TRPS1, TRQ-CTG1-3, TSPAN15, TTC28, TUB, TXNP2, UNC5CL, UQCRH, UTS2B, XYLT1, ZFP36L1, ZFP69, ZNF25, ZNF536
